Organism: Homo sapiens
Source: Harmonizome dataset COMPARTMENTS Curated Protein Localization Evidence Scores
Set type: cellular component
Association: protein-cellular component associations by integrating evidence from manual literature curation
Measurement: association by literature curation

Genes (40):
AP1G2, AFTPH, SEC24D, SEC24C, COPZ1, COPZ2, COPG2, AP2S1, DIPK2A, NCALD, AP2M1, VMA21, SCYL1, COPB2, TICAM2, AP2A1, AP1S1, TMED7, SEC31B, SEC31A, ARCN1, TMED3, COPA, COPE, COPB1,
COPG1, NECAP2, SGIP1, SYNRG, EPN2, EPS15, SEC24A, SEC24B, CLTB, CLTC, CLTA, CLTCL1, NECAP1, SEC23B, SEC23A

Gene list: vesicle coat
A membrane coat found on a coated vesicle. (Gene Ontology, GO_0030120)
